# 3-hydroxyanthranilate 3,4-dioxygenase activity

Organism: Bos taurus
Source: Gene Ontology annotations
Aspect: molecular function
Evidence codes: IBA biological aspect of ancestor; IEA electronic annotation; ISS sequence or structural similarity

Catalysis of the reaction: 3-hydroxyanthranilate + O2 = cis,cis-2-amino-3-(3-oxoprop-1-enyl)but-2-enedioate + H+.

Genes annotated directly (1):
- HAAO (3-hydroxyanthranilate 3,4-dioxygenase): enables, IEA; ISS; IBA

Identifier: GO:0000334
Parent terms: is a oxidoreductase activity, acting on single donors with incorporation of molecular oxygen, incorporation of two atoms of oxygen
